Organism: Macaca mulatta
Source: Gene Ontology annotations
Aspect: molecular function
Evidence codes: IEA electronic annotation

Genes annotated directly: enables, IEA (7):
GDPD2, PLCB2, PLCB4, PLCE1, PLCG1, PLCH2, PLCZ1

Further genes annotated to more specific terms (18):
- CCL5 (C-C motif chemokine ligand 5)
- PLCL2 (phospholipase C like 2)
- CCR1 (C-C motif chemokine receptor 1)
- PLCB1 (phospholipase C beta 1)
- GDPD4 (glycerophosphodiester phosphodiesterase domain containing 4)
- SMPD1 (sphingomyelin phosphodiesterase 1)
- SGMS1 (sphingomyelin synthase 1)
- PLCD1 (phospholipase C delta 1)
- PLCG2 (phospholipase C gamma 2)
- PLCB3 (phospholipase C beta 3)
- PLCD3 (phospholipase C delta 3)
- PLCH1 (phospholipase C eta 1)
- CHRM3 (cholinergic receptor muscarinic 3)
- PHOSPHO1 (phosphoethanolamine/phosphocholine phosphatase 1)
- CHRM5 (cholinergic receptor muscarinic 5)
- SGMS2 (sphingomyelin synthase 2)
- PLCL1 (phospholipase C like 1 (inactive))
- PLCD4 (phospholipase C delta 4)

GO term: C-type glycerophospholipase activity
A glycerophospholipase activity that cleaves the first phosphodiester bond between the phosphate and glycerol, producing a mono- or a diacylglycerol, depending on whether the substrate is a lysoglycerophospholipid or a glycerophospholipid.
Identifier: GO:0004629
Synonyms: C-type phospholipase activity; phospholipase C activity
Parent terms: is a glycerophospholipase activity; is a phosphoric diester hydrolase activity
Child terms with annotated genes: phosphatidylinositol-4,5-bisphosphate phospholipase C activity (19); phosphatidylcholine phospholipase C activity (4); phosphatidylinositol phospholipase C activity (7); lysophospholipase C activity (1); GPI anchor phospholipase C activity (2)
